Organism: Xenopus tropicalis
Source: Alliance of Genome Resources disease annotations
Evidence codes: IEA electronic annotation

Associated genes (1):
- usb1 (U6 snRNA biogenesis phosphodiesterase 1): implicated via orthology, IEA based on USB1 (Hsa), usb1 (Dre)

Disease: poikiloderma with neutropenia
A skin disease characterized by poikiloderma, hyperkeratotic nails, generalized hyperkeratosis on palms and soles, neutropenia, short stature, and recurrent pulmonary infections and has material basis in mutation in the C16ORF57 gene on chromosome 16q13.
Identifier: DOID:0060551
Synonyms: Navajo immune deficient poikiloderma; Navajo poikiloderma; PN; poikiloderma with neutropenia, Clericuzio-type; USB1-related condition
Parent terms: is a autosomal recessive disease; is a neutropenia; is a Skin Abnormalities; is a Genetic Skin Diseases
